Gene set: PMC7519203 F8
Species: Homo sapiens
Database: Enrichr library PFOCR Pathways 2023
Study: PMC7519203
Set type: genes read from a pathway figure of a published paper
Resource: https://pfocr.wikipathways.org/

Genes (16):
TRAF6, MAVS, FADD, OGT, TLR7, TBK1, NLRP3, TXNIP, IRAK4, IRF3, MYD88, PTMS, IRAK1, STAT3, SARS1, TLR8
